Transcription factor: ATF2 (activating transcription factor 2)
Species: Homo sapiens
Database: ChEA3 tissue library, skin
Content: genes co-expressed with the factor in samples of this tissue

Co-expressed genes (300):
PGGT1B, RAB1A, ZC2HC1A, C2orf69, PCMTD1, TRA2A, CDC42SE2, REST, ZFP14, NDUFA5, ZNF677, PPP1R2, CLDND1, TMEM168, SLC25A30, CNTD1, ZFAND6, FAM204A, ZRANB2, CTD-2290C23.1, RAB6A, RCOR3, PRRC1, ATF1, KMT2E,
ARHGAP12, PREPL, TMEM106B, RAB14, SRGAP2C, RAB33B, TTC32, SIAH1, ZNF772, MAT2B, SPAG16, CUL5, YTHDC2, FOXN2, CTC-448F2.6, TRAPPC6B, FAM153A, EIF4E, OSBPL11, PPP6C, CDC37L1, POLR2M, HNRNPH1, ZNF585A, MYB,
ACADL, ANKRD46, IMPACT, SNIP1, CA13, TSPAN13, ZNF550, LSM14A, SSPN, RPL23, CLINT1, STXBP3, CCDC152, SHOC2, MKRN1, MAP4K5, PDCD4, IER3IP1, VPS36, CLPX, ZNF273, COIL, USP6, ZBTB18, RWDD4,
GTF2A1, MEAF6, MMD, TMED2, CARNMT1, HIPK1, VPS26A, PANK1, PSMD5, SMIM14, RUNDC3B, FAM76B, PLEKHA1, GIPC2, SRRM1, CH507-9B2.9, CLDN8, RAB21, KIF21A, NPY1R, YTHDC1, RASSF9, HACE1, MYLK4, NHLRC3,
CD1E, PCNP, FAM153B, RFFL, CLCN3, FAM135A, GLB1L3, MOB1B, ETFBKMT, IPMK, TIFA, OARD1, CD9, SMNDC1, EVI5, HYCC2, MRFAP1L1, AC005251.3, VBP1, BTC, EEF1AKMT2, PPM1B, MBIP, CAPZA2, PCMTD2,
ID4, FBXW7, TFAP2C, USP32P1, TMEM126B, CD1A, UBE2B, OBI1, CTBS, EAF1, NAP1L2, ARMC1, KCTD18, GLCCI1, NPTN, CPEB2, LEPR, PPP4R3A, PJA2, PRKAA1, CNOT7, ALG13, ANKRD42, C5orf15, NADK2,
RAB18, C11orf71, MBNL2, MIER3, NHLRC2, TRIT1, MBTD1, NAB1, IKZF5, BCAP29, CBR4, SSR1, CEP44, ABI1, SELENOT, FBXO3, CTD-2287O16.1, PAQR3, RP11-569G9.7, DIPK2A, P2RY1, NACA4P, RP1-278E11.3, UGCG, LRIG2,
SLC22A3, CCL15-CCL14, ARGLU1, SHTN1, LNPK, TNFRSF13C, UFM1, PHYHIPL, CMPK1, MTHFD2L, MOSPD2, CHPT1, OTUD1, ZFAND1, ZBTB43, LMBRD1, RAMAC, ZBTB6, L3MBTL4, SEH1L, ZNF548, TLR3, RAB2B, KCTD6, CARD8,
ARHGEF35, XK, CTDSPL2, GATM, AC002310.17, SUMO1, ZC3H11A, PLAGL1, IL33, FZD6, OXR1, UVSSA, ACBD3, PEX13, LRRC1, CNTNAP3B, TMX1, YTHDF2, AFTPH, EGLN1, LDLRAD3, THAP5, MDFIC, MBLAC2, SMIM13,
CMTR2, AP1AR, C1orf56, CUL4A, PM20D2, RALA, RIMOC1, GABPB2, RERGL, NUDT4, SMARCAD1, TULP4, KLRA1P, YIPF6, GCH1, LRRC75A, HP1BP3, PPP2R5E, SLITRK2, RP11-35D5.4, STYX, UBE2N, GABARAPL2, VAPA, SLC19A2,
CLEC2A, RWDD3, SH3D19, ARF6, RAB40B, GJA1, EPS15, LMBRD2, SLC22A5, EXOC1, PELI2, APPBP2, PEX11B, CLIP4, ATP6V1A, DUSP19, TRPC1, CD2AP, PPP3CB, ZNF224, RALYL, TMPRSS11GP, C10orf88, RPL31P11, PCDHB4,
RIOX2, SH3BP2, TMEM65, CFAP97, CPEB3, PPIG, CLDN16, CNOT6, RASA2, GRPEL2, MTND5P26, RAB28, H3-3A, H3-3B, RAB3D, BKGD, HECA, OSBPL8, GPRASP3, UBE2D1, FAM221A, RORB, ARFIP1, CSNK1A1, SPOPL
